# PMC9397613-can-21-1692 Supplementary Table S8 - 12 supps8-12.xlsx-S9 sgRNA-TP53 enrichment-Supplementary Table 9 sgRNAs Correlating With TP53 sgRNAs Enrichment TP53

Organism: Homo sapiens
Source: Enrichr library Rummagene transcription factors
Set type: gene sets mined from supplementary tables of open-access papers
Resource: https://rummagene.com/

Genes (37):
RBM15 TAOK1 PBRM1 FAM193A ATXN7 ATXN3 ZNF326 CCDC6 FARS2 ARID2 ADD1 RPRD2 KIRREL1 ZNF318 WTAP MNT FBXO42 ATM MRPS14 CHEK2 TRIR BRD7 CSNK2A2 HOXB8 MRPS6
BAG6 RNF115 CNOT11 TP53BP1 CHD8 USP28 GPATCH8 NF2 ZMAT3 UBE2K METTL14 RPL22

Study: PMC9397613
